PI-3K cascade
Homo sapiens, Harmonizome dataset Reactome Pathways 2014

A series of reactions within the signal-receiving cell, mediated by the intracellular phosphatidylinositol 3-kinase (PI3K). Many cell surface receptor linked signaling pathways signal through PI3K to regulate numerous cellular functions. (Gene Ontology, GO_0014065)

Set type: pathway

Genes (100):
BAD, CREB1, FGF9, AGO4, PTEN, FGFR1, FGF3, CD28, TRIB3, BTC, NRG1, FGF10, FGF8, PHLPP2, RICTOR, VAV1, AGO2, MLST8, EREG, HBEGF, MIR26A2, FGF22, TNRC6B, FOXO3, FGF16,
IRS1, EGFR, MDM2, PDGFRB, CD80, NR4A1, FGF23, IRS2, THEM4, TSC2, FOXO4, FGF7, PIK3R1, PDGFB, PIK3R3, KLB, FGF1, PIK3CA, CDKN1B, AKT1, FGFR3, CDKN1A, FGF5, PDPK1, AKT1S1,
MIR26A1, FGF18, CD86, PDGFRA, TRAT1, CASP9, CHUK, FGF20, GAB1, TNRC6C, TNRC6A, FRS2, PIK3CB, FGF4, RPS6KB2, GSK3B, KITLG, GRB2, MOV10, KIT, CD19, NRG2, AKT2, PIK3R2, PDGFA,
NRG4, FOXO1, NRG3, FYN, PIK3CD, FGFR4, AGO3, FGF19, PTPN11, ERBB3, AGO1, ERBB2, KL, ERBB4, PHLPP1, EGF, AKT3, MTOR, LCK, GSK3A, MAPKAP1, FGF2, FGFR2, FGF6, FGF17
